Gene set: MP_INCREASED_CIRCULATING_ADRENOCORTICOTROPIN_LEVEL
Species: Mus musculus
Database: MSigDB 2026.2.Mm, Mammalian Phenotype Ontology
Description: elevated concentration in the blood of the pituitary hormone that stimulates the secretion of adrenal cortical steroids and induces growth of the adrenal cortex
Exact source: MP:0001748

Members (13):
- Ntrk2 (neurotrophic tyrosine kinase, receptor, type 2)
- Cyp11b1 (cytochrome P450, family 11, subfamily b, polypeptide 1)
- Drd2 (dopamine receptor D2)
- Nr3c1 (nuclear receptor subfamily 3, group C, member 1)
- Cyp11a1 (cytochrome P450, family 11, subfamily a, polypeptide 1)
- Mc2r (melanocortin 2 receptor)
- Sstr2 (somatostatin receptor 2)
- Cnr1 (cannabinoid receptor 1)
- Grid2 (glutamate receptor, ionotropic, delta 2)
- Cort (cortistatin)
- Ucn2 (urocortin 2)
- Tlr2 (toll-like receptor 2)
- Agtr2 (angiotensin II receptor, type 2)
